Organism: Mus musculus
Source: miEAA, GO Annotations indirect mature

microRNAs (84):
- mmu-let-7b-5p
- mmu-let-7d-5p
- mmu-miR-124-3p
- mmu-miR-129-5p
- mmu-miR-136-5p
- mmu-miR-142a-5p
- mmu-miR-149-5p
- mmu-miR-15a-5p
- mmu-miR-17-5p
- mmu-miR-181a-5p
- mmu-miR-182-5p
- mmu-miR-190a-5p
- mmu-miR-1912-3p
- mmu-miR-1a-3p
- mmu-miR-1b-5p
- mmu-miR-205-5p
- mmu-miR-206-3p
- mmu-miR-207
- mmu-miR-223-3p
- mmu-miR-24-3p
- mmu-miR-26a-5p
- mmu-miR-297a-5p
- mmu-miR-297b-3p
- mmu-miR-297b-5p
- mmu-miR-297c-5p
- mmu-miR-301b-3p
- mmu-miR-30a-5p
- mmu-miR-30d-5p
- mmu-miR-30e-5p
- mmu-miR-3103-3p
- mmu-miR-324-3p
- mmu-miR-329-3p
- mmu-miR-340-5p
- mmu-miR-342-3p
- mmu-miR-34a-5p
- mmu-miR-34b-5p
- mmu-miR-34c-5p
- mmu-miR-362-3p
- mmu-miR-362-5p
- mmu-miR-376c-3p
- mmu-miR-377-3p
- mmu-miR-381-3p
- mmu-miR-425-5p
- mmu-miR-449a-5p
- mmu-miR-449b
- mmu-miR-449c-5p
- mmu-miR-452-5p
- mmu-miR-466a-3p
- mmu-miR-466b-3p
- mmu-miR-466c-3p
- mmu-miR-466d-3p
- mmu-miR-466e-3p
- mmu-miR-466f-3p
- mmu-miR-466h-3p
- mmu-miR-466i-3p
- mmu-miR-466m-3p
- mmu-miR-466n-3p
- mmu-miR-466o-3p
- mmu-miR-466p-3p
- mmu-miR-466q
- mmu-miR-467f
- mmu-miR-467g
- mmu-miR-495-3p
- mmu-miR-5101
- mmu-miR-5112
- mmu-miR-539-5p
- mmu-miR-541-5p
- mmu-miR-568
- mmu-miR-6516-3p
- mmu-miR-664-3p
- mmu-miR-669c-3p
- mmu-miR-669e-3p
- mmu-miR-669f-3p
- mmu-miR-669m-3p
- mmu-miR-672-3p
- mmu-miR-686
- mmu-miR-703
- mmu-miR-706
- mmu-miR-709
- mmu-miR-712-5p
- mmu-miR-758-3p
- mmu-miR-7b-5p
- mmu-miR-9-5p
- mmu-miR-96-5p

microRNA set: gamma-aminobutyric acid signaling pathway (GO:0007214)
